CHD1 IMR-90 hg19
Homo sapiens, Enrichr library ENCODE TF ChIP-seq 2015

Set type: target genes near binding peaks of a transcription factor in ChIP experiments
Resource: http://genome.ucsc.edu/ENCODE/downloads.html

Genes (2000):
A4GALT, AAGAB, AARS1, AARS2, AASDHPPT, AASS, ABCA15P, ABCB6, ABCC4, ABCD3, ABHD12, ABHD17A, ABHD17B, ABL2, ABRAXAS2, ACAD9, ACAP2, ACBD3, ACLY, ACP2, ACSL3, ACTN1, ACTR1B, ACVR1B, ACYP2,
ADAM19, ADAMTS7, ADARB1, ADCY9, ADHFE1, ADM, ADNP, ADPRM, ADRA1D, AFG2B, AGFG1, AGK, AGO2, AGO3, AGPAT2, AGPAT4, AHDC1, AHI1, AHI1-DT, AJUBA, AK2, AKAP8, AKIRIN1, AKT1S1, AKT2,
ALDH4A1, ALG10B, ALG13, ALG2, ALKBH2, ALYREF, AMD1, AMPD2, ANAPC11, ANAPC13, ANGPTL2, ANGPTL4, ANKH, ANKLE2, ANKMY2, ANKRD10, ANKRD11, ANKRD12, ANKRD13A, ANKRD30BL, ANKRD52, ANO6, ANTKMT, ANXA2, ANXA5,
AP1G1, AP2A2, AP3S1, AP3S2, AP4E1, AP5B1, APBB1, APLP2, ARAF, ARCN1, ARFGEF1, ARFRP1, ARGLU1, ARHGAP11A, ARHGAP22, ARHGAP23, ARHGEF12, ARHGEF17, ARHGEF28, ARHGEF40, ARID1A, ARID3A, ARID3B, ARIH1, ARIH2,
ARIH2OS, ARK2N, ARL15, ARL4A, ARL6IP6, ARPC1A, ARPC4, ARPC4-TTLL3, ARRDC1-AS1, ARSA, ASAH1, ASAP2, ASB1, ASB6, ASCC3, ASF1A, ASH1L, ATAD2B, ATF1, ATF4, ATF7, ATG12, ATG16L2, ATG2A, ATG2B,
ATL2, ATP11A, ATP1B3, ATP5F1B, ATP6V1A, ATP6V1B2, ATP6V1D, ATP6V1G1, ATP8A1, ATP8B1, ATP9A, ATP9B, ATRNL1, ATRX, ATXN7L2, ATXN7L3B, AURKAIP1, AURKB, AXIN1, AZIN1, B3GNT1, B4GALNT1, B4GALT4, BACC1, BACE1,
BACH2, BBIP1, BCCIP, BCL2L13, BCL3, BCL6, BCL7B, BCL9, BCLAF1, BECN1, BEND3, BICDL1, BIN1, BIN3, BIRC2, BIRC6, BLOC1S2, BLOC1S3, BLTP3B, BLVRB, BMERB1, BMP1, BMPR1A, BMPR1B, BMPR2,
BNIP1, BNIP3, BOD1, BOK, BOK-AS1, BORCS8, BORCS8-MEF2B, BPTF, BRAT1, BRIX1, BTAF1, BTBD7, BZW2, C11orf68, C11orf71, C12orf60, C17orf100, C19orf12, C19orf25, C19orf73, C1orf122, C1orf220, C1RL, C21orf91, C2CD2L,
C5orf15, C8orf58, C9orf163, C9orf78, C9orf85, CAB39, CACNA1C, CALM1, CALM3, CAMK2D, CAMK2N1, CAMSAP2, CAMTA2, CAPN2, CAPZA1, CAPZB, CARM1, CARMN, CASC3, CASKIN2, CASP3, CATSPERG, CBARP, CBFB, CBX3P2,
CBX5, CBY1, CCAR2, CCDC127, CCDC138, CCDC157, CCDC28B, CCDC77, CCDC83, CCDC85C, CCDC88A, CCDC9, CCN1, CCNDBP1, CCNH, CCSER2, CD151, CD55, CD59, CD63, CDC25B, CDC26, CDC34, CDC37, CDC42SE1,
CDCA7L, CDH11, CDIPT, CDK13, CDK16, CDK2, CDK5RAP1, CDKN1B, CDKN2AIP, CDKN2B, CDNF, CDO1, CDON, CDR2L, CDT1, CEBPA, CELSR3, CEMIP, CENPB, CENPC, CENPE, CENPN, CENPP, CEP20, CEP63,
CERS5, CES2, CFAP221, CFAP36, CFAP46, CFAP74, CFAP77, CFLAR, CFLAR-AS1, CHCHD2, CHD3, CHD6, CHIC2, CHMP1B, CHMP3, CHMP4B, CHPT1, CHSY1, CHTOP, CIAO2B, CILK1, CKAP4, CKS1B, CLASRP, CLCF1,
CLIC4, CLTA, CLTB, CLTC, CLUH, CMC2, CNN3, CNOT10, CNOT2, CNOT3, CNOT4, CNOT6, CNOT6L, COA5, COL1A2, COL27A1, COL5A1, COMMD6, COMTD1, COPS5, COPZ1, COQ10B, COQ5, CORO2B, COTL1,
COX4I1, COX8A, CPD, CPE, CPEB4, CPN2, CPNE4, CPSF1, CPSF2, CPSF7, CPTP, CRADD, CRAMP1, CRAT, CREB1, CREBL2, CREM, CRKL, CRY2, CSF1, CSGALNACT2, CSNK1D, CSNK2A1, CSPP1, CSTF3,
CSTPP1, CT62, CTBP2, CTNNAL1, CTNNB1, CTSB, CUL1, CUL2, CUL9, CUX1, CXXC5, CYB561A3, CYB5R3, CYCS, CYP1B1, CYTH1, CYTH2, DAB2IP, DALRD3, DANCR, DAP3, DAPK3, DAZAP2, DBF4, DBP,
DCAF10, DCAF8, DCBLD2, DCTD, DCTN6, DCUN1D1, DDIAS, DDIT3, DDX11L2, DDX39A, DDX50, DDX54, DDX59, DDX6, DEAF1, DENND3, DENND4B, DGAT2, DGCR8, DGKQ, DGUOK, DHRS11, DHRS3, DHRS4, DHX33,
DIAPH1, DIDO1, DIP2B, DIP2C, DIPK1A, DIRC3, DISP2, DISP3, DKK1, DLST, DMAC2L, DMTF1, DNAJA1, DNAJB12, DNAJB2, DNAJB5, DNAJC14, DNAJC18, DNAJC2, DNAJC25, DNAJC25-GNG10, DNAJC3, DNLZ, DNMT1, DNMT3A,
DOCK7, DOHH, DOP1A, DOT1L, DPF3, DPM1, DPP9, DPY19L3, DPY19L4, DPYSL4, DRD1, DRG2, DSN1, DSP, DSTN, DSTYK, DTWD1, DTX4, DTYMK, DUSP16, DUSP28, DUT, DYNLRB1, DYNLRB2, DYNLT1,
DYRK1A, E2F4, EAPP, EBF1, ECI2, ECSIT, EDC4, EDEM1, EED, EEF1A1, EEF2K, EFNA4, EFNB2, EGFEM1P, EHMT1, EIF1AX, EIF2AK3, EIF2B5, EIF2S1, EIF2S2, EIF3B, EIF3E, EIF3F, EIF3G, EIF4A3,
EIF4G2, EIF5, EIF5A2, ELK1, ELL, ELOB, ELP2, EMC4, EMC8, EME2, EMG1, EMP2, EMP3, ENO1, ENO1-AS1, ENOSF1, ENTPD6, ENTR1, EOGT, EOLA2, EP300, EPC1, EPRS1, ERBIN, ERC1,
ERGIC1, ERMAP, ERO1A, ERV3-1, ESYT2, ETV3, ETV5, EVA1C, EXD3, EXOSC4, EXOSC6, EXT2, FABP5P3, FAF2, FAM110A, FAM114A1, FAM120A, FAM13B, FAM156A, FAM184A, FAM20B, FAM227B, FAM3A, FAM86DP, FAM86EP,
FAM89A, FAM89B, FAM91A1, FANCA, FANCI, FANCM, FARP2, FASTKD5, FAT1, FAU, FBLIM1, FBXL14, FBXL17, FBXL3, FBXO10, FBXO11, FBXO33, FBXO34, FBXO45, FBXO6, FBXW4, FBXW5, FCHSD2, FDX1, FEM1B,
FEN1, FER, FGF2, FHIP2A, FKBP9, FLCN, FLJ32224, FLJ34208, FLJ40852, FLRT3, FMC1, FN1, FN3K, FOXJ3, FOXK2, FOXL1, FOXO3, FOXP4, FRAT1, FRMD8, FRS3, FST, FUS, FUT2BP, FUZ,
FXYD5, FZD9, FZR1, G2E3, G6PC3, G6PD, GABARAPL1, GABPB1, GABPB1-IT1, GABPB2, GALNT10, GART, GATAD1, GBA1, GCC2, GCLM, GCSH, GDI2, GDPD5, GET3, GFM2, GHITM, GID8, GIPC1, GKAP1,
GLCCI1, GLRX, GLUD1, GLYR1, GMPPB, GNA11, GNA12, GNAI1, GNAI3, GNB2, GNB4, GNG11, GNL3, GNPNAT1, GOLGA3, GOLGA8B, GOLIM4, GOLM2, GOLPH3, GOSR1, GOT2, GPAT4, GPATCH2, GPR108, GPR153,
GPR173, GPR37, GPR39, GPRC5A, GPRC5B, GPX4, GRAMD1A, GTF2A1, GTF2B, GTF2IRD1, GTF3C3, GTF3C5, GTPBP1, GTSF1L, GUCY2EP, GUK1, GXYLT1, H2AC15, H2AC20, H2BC15, H2BC21, H2BC9, H3-3A, H3C1, H3C7,
H3P6, H4C1, H4C5, HAP1, HBP1, HBQ1, HCCS, HCFC1, HCG18, HDAC1, HDAC4, HDAC6, HDLBP, HECTD1, HECTD2, HES4, HEXB, HEXIM2, HEY1, HGSNAT, HIVEP2, HLA-E, HLA-L, HMG20B, HMGA1,
HMGXB4, HMOX1, HNRNPA1, HNRNPA1P10, HNRNPA3, HNRNPH1, HNRNPK, HNRNPLL, HNRNPM, HNRNPUL2, HNRNPUL2-BSCL2, HOOK2, HOXB4, HP1BP3, HROB, HS6ST1, HSD17B12, HSD17B14, HSP90AA1, HSPA14, HSPA6, HSPA8, HUNK, IBA57, ID3,
IDH3A, IDI1, IDS, IFFO1, IFFO2, IFITM3, IFNGR2, IFT122, IFT38, IFT52, IFT56, IGF1R, IGF2BP3, IGFBP6, IK, IKBKE, IKZF2, IL11, IL17D, IL4R, ILKAP, ILRUN, IMMT, INAVA, INF2,
INO80D, INPP4A, INPP5E, INTS1, INTS11, INTS15, INTS2, INTS6, IPO11, IQCH, IQGAP1, IRGM, ISCA1, ISCU, ISG20L2, ISOC2, IST1, ITGA3, ITGA5, ITGB5, ITM2B, ITPRIP, IZUMO4, JAK1, JMJD1C,
JMJD6, JMJD7, JMJD7-PLA2G4B, JOSD1, JRK, JUNB, KANSL2, KANSL3, KAT6A, KATNBL1, KBTBD2, KBTBD3, KCMF1, KCNAB2, KCNE1, KCNG1, KCNT1, KCTD11, KCTD2, KCTD20, KCTD6, KCTD7, KDELR1, KDELR2, KDELR3,
KDM3B, KDM4B, KDM5A, KDM5C, KDM6B, KDM7A, KHK, KIAA0825, KIAA0930, KIDINS220, KIF14, KIF18A, KIF27, KIF9-AS1, KIRREL3, KLF13, KLF3-AS1, KLHDC4, KLHL21, KLHL28, KLLN, KLRD1, KMT2C, KMT2E, KMT2E-AS1,
KMT5B, KNL1, KNTC1, KPNA4, KPNA7, KPNB1, KPTN, KRABD5, KTN1, KTN1-AS1, KYAT1, L2HGDH, LANCL2, LARP6, LEKR1, LETMD1, LHFPL2, LIN7B, LINC00115, LINC00229, LINC01465, LINC01547, LINC01816, LIX1, LMAN1,
LOC100125556, LOC100126784, LOC100129917, LOC100130557, LOC100130581, LOC100131193, LOC100131691, LOC100133311, LOC100134229, LOC100192378, LOC100268168, LOC100271722, LOC100272228, LOC100287216, LOC100288846, LOC100289019, LOC100289230, LOC100505666, LOC100505676, LOC100505681, LOC100505854, LOC100506012, LOC100506033, LOC100506428, LOC100506451,
LOC100506649, LOC100506714, LOC100506866, LOC100507066, LOC100507127, LOC100507156, LOC100507299, LOC100507495, LOC100507501, LOC100507567, LOC100652739, LOC143666, LOC202781, LOC255130, LOC283392, LOC284080, LOC284408, LOC284950, LOC285074, LOC286059, LOC338588, LOC338739, LOC340544, LOC400604, LOC440356,
LOC440944, LOC441177, LOC63930, LOC642852, LOC643837, LOC644656, LOC645431, LOC646626, LOC646851, LOC647979, LOC648987, LOC729013, LOC731223, LOC80054, LOC84989, LONP1, LPAR1, LPP, LPP-AS2, LPXN, LRIG1, LRPPRC, LRRC37A3, LRRC8A, LSG1,
LSM11, LSM14A, LSM14B, LTAP1, LTBP1, LTBP2, LTBR, LTO1, LUC7L, LURAP1, LUZP1, MADD, MAF1, MAFG, MAFG-AS1, MAGI2, MAGI2-AS3, MAMLD1, MAN2B1, MAN2C1, MAP2K4, MAP3K11, MAP3K14, MAP3K3, MAP3K4,
MAP3K8, MAP4K2, MAP7D1, MAPK1, MAPK9, MARCHF2, MARCKS, MARK3, MASTL, MATCAP1, MAVS, MBD4, MBLAC1, MBTD1, MCEE, MCM4, MCRIP1, MCU, MDM2, ME3, MED13, MED18, MED21, MED23, MED26,
MED31, MED7, MEF2A, MEIS3, MELTF-AS1, MEPCE, METAP2, METTL15, METTL23, METTL25B, METTL2A, METTL9, MEX3B, MEX3C, MEX3D, MFAP1, MFN1, MFSD11, MGAT4B, MGAT5B, MGRN1, MIB2, MICALL2, MIEN1, MIMS1,
MINDY1, MIR1181, MIR1204, MIR1281, MIR1292, MIR132, MIR199A1, MIR21, MIR210, MIR210HG, MIR212, MIR22, MIR2277, MIR3153, MIR3175, MIR3184, MIR3185, MIR3193, MIR320A, MIR3655, MIR3661, MIR3928, MIR423, MIR4322, MIR4449,
MIR4466, MIR4522, MIR4651, MIR4674, MIR574, MIR589, MIR611, MIR632, MIR636, MIR663B, MIR760, MIRLET7I, MISO1, MKRN2, MLF2, MLL4, MLLT11, MNAT1, MNMIP1, MOB4, MOCS3, MPHOSPH10, MPST, MRC2, MRI1,
MROH8, MRPL3, MRPL35, MRPL39, MRPL44, MRPL46, MRPL48, MRPL49, MRPS11, MRPS24, MRPS27, MRPS34, MRTFA, MSANTD3, MSRB1, MT1E, MT2A, MTAP, MTCH1, MTERF3, MTERF4, MTF2, MTG1, MTMR14, MTOR,
MTSS2, MVD, MXD1, MYL12B, N4BP1, NAA50, NAA60, NANS, NAP1L1, NAPA, NAPRT, NARS1, NBAS, NBEAL1, NCS1, NDEL1, NDST2, NDUFA2, NDUFAB1, NDUFB1, NDUFB11, NDUFC2, NDUFC2-KCTD14, NDUFS5, NDUFV3,
NECTIN3, NEIL2, NEMP1, NFATC1, NFATC4, NFE2L1, NFIX, NFKB1, NFKBIE, NFX1, NFYA, NFYC, NGF, NHLRC1, NHP2, NID1, NINJ1, NIPA1, NIPBL, NIT1, NKIRAS1, NKRF, NMD3, NOCT, NOG,
NOL12, NOL8, NOM1, NOP56, NOTCH1, NOTCH2, NOTCH2NLA, NOTCH3, NOXA1, NPC1, NPHP4, NPLOC4, NPTX1, NR1H2, NR1H3, NR2C2, NR6A1, NRF1, NRP1, NRXN1, NSA2, NSD3, NSRP1, NTN4, NTSR2,
NUAK2, NUDT18, NUF2, NUP50, NUP58, NUP88, NUP98, NUS1, NXF1, NXN, NXT1, OARD1, OCEL1, OGA, OGFR, OPN3, ORC1, OSBPL2, OSBPL5, OSMR, OTUD4, OTUD5, P4HA2, PAFAH1B3, PAFAH2,
PAIP2, PAPOLG, PARD3B, PARK7, PARL, PARN, PAXIP1, PBDC1, PBRM1, PCBP2, PCBP4, PCGF3, PCNA-AS1, PCNP, PCSK7, PDCD4, PDCD6, PDCD7, PDGFRA, PDIA6, PDIK1L, PDK1, PDPK1, PDS5B, PDXDC1,
PDXDC2P, PDXK, PDXP, PDZD8, PDZD9, PEDS1, PEDS1-UBE2V1, PER2, PEX39, PFDN2, PFDN4, PFKFB3, PFKL, PGAP2, PGK1, PGS1, PHB2, PHF20, PHF23, PHLDA2, PHLDA3, PHLPP1, PHRF1, PI4K2A, PI4KA,
PIEZO1, PIF1, PIGA, PIGL, PIGP, PIGV, PIGY, PIK3R3, PIP4K2B, PITPNA, PITPNC1, PITPNM1, PITX1, PJA2, PKIA, PKNOX1, PLCB1, PLCXD1, PLEC, PLEKHA8P1, PLEKHB2, PLEKHM3, PLEKHO1, PLK3, PLPP5,
PLXNA3, PMEL, PMM1, PMPCA, PMS2P5, PMVK, PNN, PNP, POFUT2, POLD4, POLG, POLR1A, POLR1B, POLR1F, POLR1G, POLR2A, POLR2B, POLR2J3, POLR2J4, POLR3D, POM121, POM121C, POMP, POR, POU6F1,
PPFIA3, PPIA, PPIB, PPM1B, PPP1CA, PPP1CC, PPP1R13L, PPP1R9B, PPP3CB, PPP4C, PPP4R3A, PPP6R2, PPP6R3, PQBP1, PRCC, PRCP, PRDM10, PRDM10-DT, PRDM15, PRDM2, PRDX2, PRDX3, PRDX4, PRDX5, PRELID3A,
PRICKLE4, PRIMPOL, PRKCI, PRKDC, PRMT1, PRMT2IP, PRPF38A, PRPF38B, PRPF4, PRPF40A, PRR11, PRR19, PRRT2, PRRX2, PRUNE1, PSCA, PSEN1, PSENEN, PSIP1, PSMA7, PSMB1, PSMB10, PSMC1, PSMD1, PSMD14,
PSMD2, PSMD7, PSME4, PSMG3, PSMG3-AS1, PSPC1, PTCD2, PTCD3, PTDSS1, PTEN, PTK2, PTK6, PTOV1, PTP4A2, PTPA, PTPN9, PTPRM, PUM3, PURB, PUS1, PVR, PWWP2B, PXK, PXT1, PYGB,
PYGO2, QPCTL, R3HDM4, RAB11B, RAB12, RAB14, RAB1A, RAB1B, RAB21, RAB27A, RAB28, RAB34, RAB36, RAB3GAP1, RAB40B, RAB40C, RAB5A, RAB6A, RABEP1, RABGEF1, RABL6, RAC1, RAD1, RAD23A, RAET1E,
RAI14, RALB, RALGAPA1, RALY, RAP1B, RAP2B, RAP2C, RASA2, RASD2, RASGEF1C, RASSF3, RASSF8, RAVER1, RB1, RBAK, RBAK-RBAKDN, RBBP4, RBM10, RBM17, RBM24, RBM28, RBM5, RBM7, RBM8A, RBMS3,
RBPMS, RCE1, RCN1, RCOR1, REL, REL-DT, RELB, REXO4, RFWD3, RFX3, RFXANK, RGL2, RGS5, RHOA, RIBC1, RIC8A, RIN1, RITA1, RMI1, RMND5A, RMND5B, RNF11, RNF126, RNF169, RNF185,
RNF214, RNF215, RNF217-AS1, RNF38, RNF6, RNH1, RNMT, RPAIN, RPL13, RPL14, RPL15, RPL18A, RPL19, RPL22, RPL22L1, RPL24, RPL26L1, RPL29, RPL8, RPLP0, RPN1, RPN2, RPRD1A, RPS15A, RPS2,
RPS24, RPS26, RPS27, RPS27L, RPS3, RPS6KA3, RPS8, RPSAP52, RREB1, RRM2B, RRN3, RRS1, RSAD1, RSBN1L, RSL1D1, RSRC2, RSRP1, RTL6, RTL8C, RUSC1-AS1, RUSC2, RXRA, S100A13, S1PR2, SACS,
SAFB, SAFB2, SALL1, SAMD11, SAMD4A, SAMD4B, SAP130, SAP30, SAR1B, SARAF, SARS1, SART1, SART3, SASH1, SBDS, SBDSP1, SCAF1, SCAF4, SCAP, SCNN1G, SCO1, SCRT2, SCYL1, SDHA, SDHAF2,
SDK1, SDR39U1, SEC16A, SEC24A, SEC31A, SEC61B, SEC61G, SECISBP2L, SEH1L, SELENOH, SELENOK, SELENOO, SELENOS, SELENOT, SELENOW, SEMA3A, SEMA3F, SENP5, SEPTIN10, SEPTIN11, SEPTIN6, SERBP1, SERF2-C15ORF63, SERTAD3, SESN2,
SETD1B, SETD2, SETD5, SETD7, SETX, SEZ6, SF3A1, SF3B1, SGIP1, SGPL1, SH3RF1, SH3RF3, SHARPIN, SHC1, SHLD2, SHROOM1, SIDT2, SIGMAR1, SIK1, SIM2, SIRPA, SIRT4, SIX1, SKA2, SLAIN2,
SLBP, SLC10A3, SLC12A4, SLC16A6, SLC19A2, SLC20A1, SLC25A36, SLC25A37, SLC25A40, SLC25A51, SLC25A6, SLC2A4, SLC2A4RG, SLC30A5, SLC35E2A, SLC35E2B, SLC35E4, SLC35H1, SLC37A2, SLC39A13, SLC39A14, SLC39A3, SLC39A6, SLC44A1, SLC50A1,
SLC71A1, SLC7A1, SLC7A5P1, SLC7A5P2, SLC7A6, SLC9A8, SLF1, SLTM, SLX9, SMARCA2, SMARCC1, SMARCC2, SMARCD1, SMC1A, SMC3, SMC5, SMCHD1, SMIM14, SMIM15, SMOX, SMS, SNAI3-AS1, SNAP29, SNHG11, SNHG12,
SNHG29, SNHG9, SNORA13, SNORA16A, SNORA26, SNORA48, SNORA50C, SNORA70, SNORA80B, SNORD101, SNORD104, SNORD12B, SNORD12C, SNORD15A, SNORD2, SNORD25, SNORD26, SNORD27, SNORD28, SNORD43, SNORD44, SNORD45A, SNORD45C, SNORD46, SNORD49A,
SNORD49B, SNORD50A, SNORD50B, SNORD55, SNORD59A, SNORD60, SNORD68, SNORD77, SNORD78, SNORD79, SNORD80, SNRNP27, SNRPD2, SNRPE, SNX33, SNX9, SOCS6, SOD1, SOD2, SON, SORCS2, SORL1, SOWAHC, SOX12, SOX15,
SPAG4, SPAG5, SPAG5-AS1, SPAG9, SPART-AS1, SPATA17, SPEN-AS1, SPG21, SPHK1, SPIRE1, SPOCK1, SPRED2, SPRY4, SPTSSA, SQSTM1, SRCAP, SREBF1, SRGAP1, SRP68, SRRM1, SRRM3, SRSF1, SRXN1, SS18, SS18L1,
SSBP1, SSU72, ST7L, STAG1, STAG3L2, STAT6, STAU2, STEEP1, STIM2, STK10, STK24, STK40, STOM, STOML1, STOML2, STRAP, STX6, STXBP3, STYK1, SUGT1, SUGT1P1, SUPT16H, SUPT5H, SVBP, SVIL,
SYAP1, SYN1, SYNCRIP, SYNGR1, SYVN1, SZRD1, TACC3, TADA3, TAF10, TAF13, TAF15, TAF5, TAF5L, TALDO1, TANC1, TARDBP, TASOR, TBC1D15, TBC1D17, TBCC, TBCD, TBL2, TBP, TBX6, TCF12,
TCF25, TCF3, TCIM, TCP11L2, TCTA, TDRD7, TEAD4, TEFM, TENT5C, TET2, TEX10, TEX261, TGFB3, TGFBR1, THAP2, THAP7, THAP7-AS1, TIAL1, TIMM17A, TIMM17B, TIMP2, TLCD1, TLE1, TLK2, TM9SF3,
TM9SF4, TMA16, TMBIM6, TMED2, TMEM120A, TMEM129, TMEM138, TMEM184B, TMEM187, TMEM198B, TMEM222, TMEM242, TMEM258, TMEM260, TMEM263, TMEM268, TMEM39A, TMEM41A, TMEM44, TMEM80, TMSB4X, TMTC4, TNFRSF10B, TNFRSF10D, TNIP2,
TNKS, TNKS2, TNS2, TOGARAM1, TOMM5, TOR1AIP1, TP53, TP53BP2, TP53INP2, TPCN2, TPD52L2, TPST1, TRA2A, TRABD, TRAF4, TRAPPC10, TRAPPC6A, TRAPPC9, TREX1, TRHDE, TRIM13, TRIM3, TRIM65, TRIP11, TRIP12,
TRIP6, TRIR, TRMT112, TRPC4AP, TSC1, TSC22D4, TSEN54, TSKU, TSLIG1, TSLIG3B, TSPAN31, TSPAN4, TST, TTC3, TTLL11, TTLL7, TUBA1A, TUBA1C, TUBB2A, TUBB6, TUT7, TVP23B, TWSG1, TXLNG, TXN2,
TXNDC11, TXNL4A, TXNRD1, U2AF1L4, UAP1, UBA1, UBAC2, UBAC2-AS1, UBALD1, UBALD2, UBAP2L, UBASH3B, UBE2A, UBE2B, UBE2D2, UBE2J1, UBE2J2, UBE2L6, UBE2M, UBE2N, UBE2S, UBE2V2, UBL3, UBN1, UBOX5,
UBR4, UBXN1, UCHL1, UCHL3, UFD1, UFSP2, UGDH, UIMC1, ULK4, UMODL1-AS1, UNC50, UNC79, UPF1, UPK2, UQCC6, UQCR11, UQCRC2, UQCRQ, URB2, URM1, UROS, USB1, USP11, USP12, USP13,
USP15, USP19, USP20, USP22, USP25, USP3, USP34, USP36, USP48, USP6NL, USP7, USP9X, UTP18, UTP6, VAMP1, VAMP2, VCL, VCP, VDAC1, VEGFC, VLDLR, VPS36, VPS4A, VPS53, VTA1,
VTRNA1-2, WAPL, WARS1, WASF2, WASH2P, WASL, WBP11, WDR20, WDR25, WDR26, WDR31, WDR36, WDR37, WDR53, WDR82, WDR83, WDR91, WSB1, WTIP, XBP1, XKR6, XPNPEP1, XPOT, XTBD1, XXYLT1,
YAF2, YAP1, YDJC, YIPF6, YKT6, YME1L1, YPEL5, YRDC, YTHDC2, YTHDF3, YY1, YY1AP1, ZBED5, ZBTB17, ZBTB21, ZBTB25, ZBTB4, ZC3H12C, ZC3H15, ZC3H6, ZC3H7A, ZC3H7B, ZCCHC3, ZCCHC8, ZCWPW1,
ZDHHC2, ZDHHC5, ZDHHC9, ZEB1, ZEB1-AS1, ZFAND3, ZFAND6, ZFAT, ZFC3H1, ZFP14, ZFP91, ZFP91-CNTF, ZFYVE16, ZGPAT, ZHX2, ZKSCAN1, ZKSCAN2, ZMIZ1, ZMIZ2, ZMYM5, ZMYND11, ZMYND19, ZNF10, ZNF136, ZNF143,
ZNF146, ZNF160, ZNF207, ZNF213, ZNF219, ZNF236, ZNF250, ZNF253, ZNF254, ZNF300, ZNF319, ZNF335, ZNF350, ZNF354A, ZNF395, ZNF443, ZNF451, ZNF461, ZNF474, ZNF487, ZNF496, ZNF500, ZNF513, ZNF565, ZNF574,
ZNF579, ZNF581, ZNF597, ZNF627, ZNF639, ZNF644, ZNF669, ZNF672, ZNF703, ZNF746, ZNF767P, ZNF768, ZNF778, ZNF781, ZNF785, ZNF787, ZNF800, ZNF844, ZNF91, ZNF92, ZNHIT2, ZSCAN31, ZSWIM1, ZSWIM4, ZSWIM6
